Organism: Homo sapiens
Source: Enrichr library ARCHS4 TFs Coexp
Set type: genes whose expression correlates most with the named gene across public RNA-seq samples
Resource: http://amp.pharm.mssm.edu/archs4

Genes (299):
CATIP, RP11-81A22.5, RP11-74M13.4, ZNF445, RP11-99A14.1, TLCD2, ADAMTSL3, PPP2R2D, AC009967.3, MSANTD1, RP11-307A17.2, MSH5, RP11-9E13.4, HERC2P8, PSMD10P2, PDZK1P1, RP11-244E17.1, MPLKIP, KIR3DX1, WTIP, HERC2P5, DMAC2L, RP11-303G3.6, ZNF791, AF011889.5,
CHAF1B, CTC-281F24.3, LA16C-431H6.6, CCT6B, AP4S1, BMS1P1, TSLIG3C, RP3-449O17.1, CCDC200, INSL6, SLC30A2, LINC02210, LMOD1, OPA3, ZNF793, OLA1P3, C1orf167, LRIG2, CORIN, PCM1, RIPPLY3, METTL21A, HCAR1, RPL17P41, OR2C3,
TPTE2P2, CTD-2245F17.3, RP1-274L7.4, PDE4C, USP9YP3, STK33, TRIM52, PLEKHD1, ZNF969P, CIMIP5, OR2A1, PCDHA9, CTC-543D15.1, RP11-403I13.4, EFCAB12, CROCCP2, PLIN5, GRM6, CATSPERG, STAG3L1, PKD1L2, CTD-2248H3.1, P2RX5-TAX1BP3, SH2D6, AC073264.10,
TRIM73, FAM153CP, ZDHHC24, AC073551.1, AC025263.3, OR7D2, LRMDA, BMS1P2, SNX15, GK5, ZNF37A, RP11-403P17.5, NPAP1, ZNF70, ZNF114, LGSN, ZNF347, ZKSCAN7, AP000347.2, PARD6G, FBXO27, ZNF665, AC007875.2, TMC7, GLUD1P6,
TBCAP1, HLA-L, AL049794.1, ABCB9, OPHN1, IDO2, DISP2, ZNF321P, CLN3, BMS1P3, RP11-507M3.1, AAMDC, ZNF383, CD99P1, ADRA1A, XKR9, DOCK8-AS1, ZKSCAN3, ZNF506, NOTO, RP11-586D19.1, GTF2IRD2, AC108938.5, RP11-505K9.4, AP006285.1,
RP11-123K3.4, RP5-1000K24.2, ZNF675, RPL26P19, UBOX5, IZUMO2, NPFFR1, FOXL2NB, CHST12, CTD-2104P17.1, CA5A, RP11-44F14.1, TIRAP, RP11-551L14.4, KIF6, SULT1A3, EXOC3L2, AC005086.1, RP11-403I13.9, ZBTB8B, AC004381.8, AC087163.2, CTB-134H23.3, MRNIP, PDPK2P,
TOGARAM2, ZNF611, TMEM213, HYAL4, CFAP97D1, SLC25A45, AP006285.2, RP11-23J9.7, RP11-386I23.1, NUGGC, ABCC6, RP11-248C1.3, CARD14, RPS6KA5, AC074019.2, RP11-15G8.1, RDH13, C5AR2, ACOT11, RPL19P14, AKR1B15, RPL7P41, ZNF891, FBXL18, ZNF610,
CATSPERB, RP11-77H9.1, CEACAM22P, CSPG4P5, CFAP74, XX-FW81066F1.2, SLC25A16, ZNF382, PRR19, F2RL3, RP11-453N18.1, SPIRE2, AC093642.5, PPP5D1P, GTF2IP7, MAGEA10, ATP1A4, LRRC37A2, SLC2A11, RP11-252A24.2, RP11-84A14.6, SLC26A8, RPL13AP17, MRPS17P1, CYB5R5,
NEK5, RP11-492D6.3, GALR1, AC110926.4, ZNF835, RUNX2, ZNF430, RP11-382B18.5, SLC13A4, ENPP7P4, RPL18AP16, C2orf92, CTD-2161E19.1, MCF2L2, GVQW1, ZNF850, ZNF345, ACBD7, WNT9B, BCO2, VENTX, ZNF774, ZNF264, SIGLEC11, ZNF396,
RP11-153M7.3, RP11-226E21.4, RP11-2I17.1, PKD2L2, ADAMTS7P4, ZNF583, ADGRD2, PDXDC2P, COX18, ABCA9, TMEM116, CTD-2547E10.6, ABRAXAS1, C2orf81, ZNF713, RPL29P25, HSP90AA5P, PXMP4, PRORSD1P, ZBTB45P1, PARGP1, DAPK2, RP11-484L7.2, CH17-472G23.2, RP11-455G16.1,
IL12RB1, RP11-648O15.1, ZNF518A, SLFN12L, TCTN2, AC156455.2, GEMIN6, FAM221A, RNF223, ZNF667, PHYHD1, AC107983.4, MTO1, TMEM266, YWHAQP5, AC016712.1, CCDC180, FRMPD3, RP11-226L15.1, ZNF788P, RP11-141C7.2, LINC00674, BNIP3P28, ZNF716, BMS1P7,
GOLGA8M, CCDC122, RP11-52B19.10, N4BP2L2, GPR82, PRSS27, LDHBP1, SHISAL2A, RP11-646I6.3, CRX, C16orf95, SLC71A3P, ZBTB35, BNIP3P37, RP11-574E24.3, TERB1, ASB18, SLC52A1, C4orf36, ZNF283, TRIM72, RPL32P1, SDHAP1, DHODH

Gene set: ZNF839 human tf ARCHS4 coexpression
